Organism: Mus musculus
Source: miEAA, miRPathDB GO Molecular function mature

microRNAs (2):
mmu-miR-1901, mmu-miR-337-3p

microRNA set: structural constituent of eye lens
